ionotropic glutamate receptor complex
Rattus norvegicus, Gene Ontology annotations

A multimeric assembly of four or five subunits which form a structure with an extracellular N-terminus and a large loop that together form the ligand binding domain. The C-terminus is intracellular. The ionotropic glutamate receptor complex itself acts as a ligand-gated ion channel; on binding glutamate, charged ions pass through a channel in the center of the receptor complex.

Identifier: GO:0008328
Parent terms: is a monoatomic ion channel complex; is a neurotransmitter receptor complex
Child terms with annotated genes: NMDA selective glutamate receptor complex (9); AMPA glutamate receptor complex (30); kainate selective glutamate receptor complex (6)
Aspect: cellular component
Evidence codes: IDA direct assay; IEA electronic annotation; ISO sequence orthology; TAS traceable author statement

Genes annotated directly (11):
- Gria1 (glutamate ionotropic receptor AMPA type subunit 1): part of, TAS PMID:11836517; ISO
- Gria2 (glutamate ionotropic receptor AMPA type subunit 2): part of, TAS PMID:11836517
- Gria3 (glutamate ionotropic receptor AMPA type subunit 3): part of, TAS PMID:11836517
- Gria4 (glutamate ionotropic receptor AMPA type subunit 4): part of, TAS PMID:11836517
- Grid2 (glutamate ionotropic receptor delta type subunit 2): part of, IEA; ISO
- Grik1 (glutamate ionotropic receptor kainate type subunit 1): part of, IDA PMID:16540562
- Grik2 (glutamate ionotropic receptor kainate type subunit 2): part of, IDA PMID:10627597
- Grik4 (glutamate ionotropic receptor kainate type subunit 4): part of, TAS PMID:7527545; IEA
- Grik5 (glutamate ionotropic receptor kainate type subunit 5): part of, IDA PMID:10627597; IEA
- Grin2d (glutamate ionotropic receptor NMDA type subunit 2D): part of, TAS PMID:7512349
- Shisa9 (shisa family member 9): part of, IEA; ISO

Further genes annotated to more specific terms (33):
Vwc2, Olfm1, Cacng4, Olfm3, Dlg3, Grid1, Grin2b, Cacng5, Porcn, Grin3a, Shisa6, Grin2a, Olfm2, Sacm1l, Nrn1, Cacng7, Lrrtm4, Grin3b, Abhd12, Grin1, Grin2c, Abhd6, Eps8, Ptk2b, Cacng3,
Cacng2, Dlg4, Vwc2l, Cnih3, Cpt1c, Grik3, Cnih2, Cacng8
